Organism: Mus musculus
Source: miEAA, miRTarBase mature

microRNAs (6):
mmu-miR-17-5p mmu-miR-324-3p mmu-miR-340-5p mmu-miR-34b-5p mmu-miR-7b-5p mmu-miR-9-5p

microRNA set: Tenm4
